Organism: Homo sapiens
Source: miEAA, NPInter mature

microRNAs (73):
hsa-miR-515-3p, hsa-miR-3188, hsa-miR-181d-5p, hsa-miR-7-2-3p, hsa-miR-182-3p, hsa-miR-30b-3p, hsa-miR-370-3p, hsa-miR-3065-3p, hsa-miR-30e-3p, hsa-miR-4327, hsa-miR-522-3p, hsa-miR-523-3p, hsa-miR-518d-3p, hsa-miR-361-3p, hsa-miR-487a-3p, hsa-miR-4252, hsa-miR-520g-3p, hsa-miR-7-1-3p, hsa-miR-30c-1-3p, hsa-miR-3116, hsa-miR-214-3p, hsa-miR-31-3p, hsa-miR-520c-3p, hsa-miR-519b-3p, hsa-miR-513c-5p,
hsa-miR-1911-3p, hsa-miR-587, hsa-miR-4262, hsa-miR-526a-5p, hsa-miR-378a-3p, hsa-miR-181a-3p, hsa-miR-365a-3p, hsa-miR-1265, hsa-miR-4330, hsa-miR-588, hsa-miR-624-3p, hsa-miR-3127-5p, hsa-miR-18b-3p, hsa-miR-520a-3p, hsa-miR-448, hsa-miR-519a-3p, hsa-miR-670-3p, hsa-miR-154-3p, hsa-miR-766-3p, hsa-miR-520f-3p, hsa-miR-24-2-5p, hsa-miR-649, hsa-miR-4329, hsa-miR-412-3p, hsa-miR-634,
hsa-miR-875-3p, hsa-miR-518f-3p, hsa-miR-378c, hsa-miR-519c-3p, hsa-miR-3166, hsa-miR-24-1-5p, hsa-miR-518e-3p, hsa-miR-181b-5p, hsa-miR-519e-3p, hsa-miR-146b-3p, hsa-miR-892a, hsa-miR-514b-3p, hsa-miR-511-5p, hsa-miR-3157-5p, hsa-miR-30d-3p, hsa-miR-143-3p, hsa-miR-2114-3p, hsa-miR-1261, hsa-miR-3074-3p, hsa-miR-3137, hsa-miR-30a-3p, hsa-miR-520h, hsa-miR-181c-3p

microRNA set: ACSM2A
